STAT4 (signal transducer and activator of transcription 4) (part 2 of 2)
Homo sapiens, UniBind robust binding sites

Method: ChIP-seq peaks with a well-placed motif match, within 1000 bases of a transcription start site; from most of the collection's experiments

Genes with a site, most supported first, continued:
SLC5A5, IFI30, GDF15, SSBP4, ELL, REX1BD, COPE, DDX49, GATAD2A, PBX4, ATP13A1, ZNF101, C19orf12, ENSG00000289030, ENSG00000290058, ZNF302, SCGB2B2, ENSG00000279329, ZNF181, AC020910.5, LSR, FFAR1, ENSG00000288731, ENSG00000289246, ZBTB32,
KMT2B, IGFLR1, ZNF585A, ZNF383, ZNF875, ZNF793, ZNF793-AS1, ZNF540, ZNF571, SPINT2, CATSPERG, MAP4K1, EIF3K, HNRNPL, SIRT2, NFKBIB, AC010605.1, GMFG, ENSG00000290031, ENSG00000288919, SUPT5H, LGALS17A, DYRK1B, ZNF546, SERTAD1,
AC010271.2, SNRPA, ACTMAP, RAB4B, ENSG00000171570, EGLN2, AC243960.1, CEACAM21, RPS19, GSK3A, ENSG00000279539, CIC, TEX101, ZNF575, ZNF45, ZNF224, ZNF235, CLPTM1, AC011481.1, CLASRP, NKPD1, ERCC1, OPA3, EML2, MIR330,
GIPR, FBXO46, DMWD, ENSG00000278797, SLC1A5, CCDC9, AC008532.1, NAPA, CARD8, CARD8-AS1, SYNGR4, TMEM143, CYTH2, LOC105372430, DBP, SEC1P, NUCB1, SNRNP70, PPFIA3, CD37, FLT3LG, ENSG00000273189, MIR150, RCN3, PRRG2,
NOSIP, SCAF1, BCL2L12, IRF3, MED25, IL4I1, VRK3, ZNF473, NR1H2, JOSD2, SIGLEC17P, NKG7, ENSG00000268889, ENSG00000269181, PPP2R1A, ZNF528, ZNF528-AS1, ZNF665, ZNF677, ZNF331, TSEN34, LENG9, ENSG00000243494, DNAAF3, LOC124904795,
RPL28, ZNF865, EPN1, AC008735.2, ZNF787, ENSG00000242411, ZSCAN5A, ZSCAN5A-AS1, AC006116.9, ZNF542P, ZNF582, ZNF582-DT, ZNF460, ZNF460-AS1, ZNF419, ENSG00000268107, ZNF773, ZNF416, ZNF586, ERVK3-1, ZNF837, ZBTB45, SH3YL1, TRAPPC12, RSAD2,
CMPK2, AC017076.1, ENSG00000230515, ENSG00000236790, AC092617.1, ENSG00000236008, TAF1B, KLF11, CYS1, NOL10, RN7SL832P, AC009486.1, NBAS, SMC6, GEN1, TTC32, ENSG00000271991, LAPTM4A, ENSG00000223734, ATAD2B, UBXN2A, SF3B6, FAM228B, ITSN2, NCOA1,
DNAJC27, DNAJC27-AS1, ASXL2, HADHA, HADHB, SLC35F6, EIF2B4, SNX17, BABAM2, RBKS, SPDYA, AC097724.1, LCLAT1, EHD3, SPAST, SLC30A6, SLC30A6-DT, YIPF4, TTC27, RASGRP3, STRN, EIF2AK2, SULT6B1, CEBPZOS, NDUFAF7,
CEBPZ, CYP1B1, CYP1B1-AS1, SRSF7, GEMIN6, CRIPT, PIGF, TTC7A, MCFD2, FOXN2, SPTBN1, RPS27A, CLHC1, CFAP36, PNPT1, VRK2, AC068193.1, USP34, USP34-DT, FAM161A, ENSG00000289247, EHBP1, UGP2, ENSG00000288986, SLC1A4,
ACTR2, ENSG00000273763, LOC105369167, C1D, PPP3R1, PPP3R1-AS1, ARHGAP25, NFU1, ANXA4, SNRNP27, PCBP1-AS1, C2orf42, ADD2, NAGK, AC007881.3, DUSP11, TET3, AC073046.1, MTHFD2, POLE4, TMSB10, KCMF1, KRCC1, ENSG00000288960, LOC105373496,
ARID5A, KANSL3, COX5B, ZAP70, TMEM131, MITD1, MRPL30, PDCL3, ENSG00000289077, RNF149, MIR5696, MAP4K4, IL1R1, IL18RAP, ENSG00000290119, UXS1, RN7SL297P, IL1RN, RNU4ATAC, ENSG00000265451, CLASP1, NIFK-AS1, AC010976.1, IWS1, PLEKHB2,
MGAT5, RAB3GAP1, LCT-AS1, MCM6, CXCR4, ARHGAP15, QTMAN, ZEB2, ORC4, MBD5, ENSG00000228236, RBM43, NMI, MARCHF7, AC009961.1, LINC01806, PSMD14, PSMD14-DT, GALNT3, AC009495.3, TTC21B, CERS6, ENSG00000231550, DCAF17, METTL8,
SLC25A12, HAT1, ITGA6, MAP3K20, SP3, ENSG00000289296, OLA1, WIPF1, HNRNPA3, AC079305.3, MIR4444-1, AGPS, NFE2L2, AGPS-DT, ENSG00000234663, NUP35, HIBCH, INPP1, MFSD6, NAB1, AC005540.1, LINC01825, DNAH7, HECW2-AS1, PGAP1,
HSPE1, HSPD1, HSPE1-MOB4, MARS2, C2orf69, LOC101927687, SGO2, ORC2, ENSG00000183308, CFLAR, CASP8, SCYL2P1, CYP20A1, ENSG00000289294, CD28, CTLA4, ICOS, ENSG00000227946, ENSG00000229647, CREB1, ENSG00000223725, PLEKHM3, PIKFYVE, KANSL1L, AC006994.2,
AC093865.1, XRCC5, ENSG00000233143, ARPC2, CTDSP1, AC021016.3, CUL3, DOCK10, SLC19A3, TRIP12, FBXO36, SP110, ENSG00000289157, EIF4E2, TIGD1, MIR5001, ACKR3, ENSG00000235151, RBCK1, SIRPG, SNRPB, PTPRA, DDRGK1, ENSG00000274949, GPCPD1,
AL050403.2, SNORD17, SEC23B, SMIM26, ENSG00000284776, XRN2, AL117332.1, NXT1, ENSG00000234832, CST7, ENSG00000227195, MIR663A, FRG1BP, HM13, HM13-AS1, ASXL1, LOC101929698, NOL4L-AS1, CDK5RAP1, ENSG00000288878, EIF2S2, AHCY, MYH7B, GSS, EDEM2,
CPNE1, RBM12, SCAND1, DLGAP4, SAMHD1, CTNNBL1, PPP1R16B, RN7SL116P, TOP1, KCNK15, LINC01260, AL118522.1, STK4, AL021578.1, SYS1, SYS1-DBNDD2, PIGT, NCOA3, ZNFX1, ZFAS1, SNORD12C, ENSG00000274760, ENSG00000277830, SLC9A8, LINC01270,
LOC105372668, RAE1, PPP1R3D, FAM217B, CDH4-AS2, CABLES2, AL357033.3, ENSG00000277496, DIDO1, YTHDF1, PTK6, TPD52L2, ENSG00000268858, ENSG00000290226, SAMD10, SAMSN1-AS1, HEMK2, KRTAP11-1, SOD1, ENSG00000234509, ENSG00000252045, CFAP298, CFAP298-TCP10L, IFNAR2, IFNAR2-IL10RB,
ENSG00000223799, IL10RB, IFNAR1, ENSG00000289238, GART, SON, ENSG00000237945, ENSG00000159216, CBR3, CBR3-AS1, MORC3, AP000692.2, AP000697.1, RIPPLY3, AP001432.1, HMGN1, MX2, MX1, ZBTB21, UBASH3A, PKNOX1, AP001046.1, LINC01679, PDXK, KRTAP12-4,
SLX9, LINC01547, MCM3AP, YBEY, ADA2, BCL2L13, ATP6V1E1, USP18, ESS2, UFD1, CDC45, SEPTIN5, TRMT2A, RANBP1, MED15, CRKL, LZTR1, AC002470.1, THAP7, THAP7-AS1, LOC124905170, CABIN1, SNRPD3, GUCD1, GGT1,
KIAA1671, ENSG00000231933, TPST2, Z99774.1, MIATNB, ENSG00000275942, ENSG00000276991, PITPNB, TTC28-AS1, ENSG00000277460, NIPSNAP1, OSM, PIK3IP1, ENSG00000228839, PISD, APOL6, Z95114.4, APOL2, APOL1, MYH9, AL022313.2, NCF4, ENSG00000231467, IL2RB, SH3BP1,
ENSG00000285304, TRIOBP, ANKRD54, EIF3L, PICK1, SLC16A8, MAFF, ENSG00000225720, LOC101927202, RPL3, SNORD43, RPS19BP1, ADSL, ENSG00000284431, MRTFA, RBX1, RANGAP1, TSPO, TTLL12, PRR5, KIAA0930, TTC38, TBC1D22A, TRCR1, LOC105377205,
ZBED4, BX539320.1, TRABD, MAPK11, SCO2, TRNT1, SETMAR, EGOT, LOC124906209, ARL8B, THUMPD3-AS1, BRPF1, PRRT3, HRH1, RPL13AP27, TSEN2, HACL1, BTD, ANKRD28, TBC1D5, SATB1, RAB5A, EFHB, SGO1, ENSG00000231304,
NKIRAS1, CMC1, AZI2, ZCWPW2, ENSG00000283563, GPD1L, CMTM7, DYNC1LI1, CCR4, UBP1, GOLGA4, GOLGA4-AS1, DLEC1, MYD88, LOC105377035, C3orf86P, ENSG00000288703, CCR1, ENSG00000288724, CCR5, NBEAL2, SMARCC1, MAP4, CDC25A, NME6,
ENSG00000289043, SHISA5, ARIH2, ARIH2OS, P4HTM, LOC124909376, QARS1, RBM6, AC096920.1, CISH, MAPKAPK3, DCAF1, MIRLET7G, WDR82, PHF7, BAP1, DCP1A, ARHGEF3, APPL1, HESX1, DENND6A, DENND6A-DT, KCTD6, AC116036.2, ATXN7,
SCAANT1, FOXP1, ENSG00000270562, PROK2, LOC105377156, CHMP2B, EPHA3, PROS1, ARL13B, CLDND1, CLDND1-AS1, DCBLD2, AC091212.1, TOMM70, LNP1, ADGRG7, TFG, ENSG00000175841, NFKBIZ, BBX, CIP2A, DZIP3, ZBED2, PLCXD2, PHLDB2,
GCSAM, TBILA, BTLA, SLC35A5, ATG3, GTPBP8, AC074044.1, USF3, ATP6V1A, AC108693.2, AC093010.2, MIR568, LOC124909412, B4GALT4, ARHGAP31-AS1, GSK3B-DT, LRRC58, BTNL12P, NDUFB4, GOLGB1, ENSG00000288868, CD86, PARP9, DTX3L, PARP15,
PDIA5, SLC41A3, SLC41A3-AS1, ZXDC, RPN1, RAB7A, ISY1, ISY1-RAB43, ENSG00000288996, CNBP, LOC105374101, TMCC1, TMCC1-DT, LINC02014, PIK3R4, ATP2C1, TOPBP1, ENSG00000291042, ANAPC13, CEP63, ENSG00000288700, MSL2, STAG1, STAG1-DT, NME9,
CEP70, FAIM, RASA2, ATR, DIPK2A, PLSCR1, GYG1, GPR171, SETP11, TIPARP, LINC00886, LINC00881, ENSG00000289409, CCNL1, RNA5SP146, AC092944.1, GFM1, IFT80, SMC4, KPNA4, KRT8P12, B3GALNT1, AC078795.1, PHC3, PLD1,
ECT2, TBL1XR1, ZMAT3, DNAJC19, SOX2-OT, LAMP3, B3GNT5, KLHL6, YEATS2, DVL3, PSMD2, EIF4G1, RFC4, ST6GAL1, RTP4, BCL6, ENSG00000289331, ENSG00000290021, LPP, LPP-AS2, AC117469.1, GP5, ENSG00000231770, RNF168, ATP5ME,
MYL5, PCGF3-AS1, UVSSA, SLBP, RNF4, TNIP2, SH3BP2, LYAR, ZBTB49, EVC2, JAKMIP1, LOC128125818, MRFAP1, LINC02481, WDR1, CPEB2, CPEB2-DT, FGFBP2, TAPT1-AS1, DHX15, ARAP2, ARAP2-AS1, NWD2, LINC01259, LINC01258,
TLR6, LIAS, RPL9, SMIM14, SMIM14-DT, PDS5A, N4BP2, ENSG00000205794, RHOH, TMEM33, ENSG00000249771, GNPDA2, ATP10D, ENSG00000286294, TEC, SGCB, SCFD2, CEP135, EXOC1-AS1, SRP72, ENSG00000289393, HOPX, STAP1, UBA6, UBA6-DT,
SULT1B1, ANKRD17, ANKRD17-DT, AREG, ODAPH, G3BP2, NAAA, CNOT6L, ENSG00000289379, MRPL1, LOC101928893, BMP2K, BMP2K-DT, ENSG00000284516, HNRNPD, ENSG00000272677, ENOPH1, HNRNPDL, GPAT3, WDFY3, WDFY3-AS2, AFF1, ENSG00000284968, C4orf36, HERC5,
PYURF, PIGY, PIGY-DT, HERC3, STPG2, ENSG00000289532, DAPP1, BANK1, NFKB1, AF213884.3, UBE2D3, ENSG00000246560, SLC9B1, SLC9B2, AC004053.1, TBCK, AIMP1, LEF1, LEF1-AS1, RPL34, RPL34-DT, OSTC, MCUB, FAM241A, AP1AR,
ENSG00000260526, ALPK1, CAMK2D, ENSG00000291201, ARLN, MAD2L1, ENSG00000250938, ANXA5, BBS7, BBS7-DT, IL21-AS1, AFG2A, NUDT6, HSPA4L, C4orf33, ELF2, ENSG00000288785, NDUFC1, NAA15, ENSG00000145391, NOAZFP, FREM3, GUSBP5, ANAPC10, ABCE1,
ENSG00000285713, LSM6, RPS3A, LINC02273, FBXW7, MIR4453HG, MIR4453, TMEM154, MND1, TMEM131L, TMEM144, PPID, FNIP2, LOC391713, TMEM192, DDX60, HPF1, ENSG00000198948, SAP30, SAP30-DT, FBXO8, CEP44, CLDN22, CDKN2AIP, IRF2,
IRF2-DT, AC099343.4, CASP3, SNX25, CFAP97, LOC124900931, AC025187.1, MED10, ENSG00000287031, TENT4A, LINC02236, MTRR, FASTKD3, OTULIN, OTULIN-DT, ZNF622, ENSG00000289112, RPL5P14, ZFR, SUB1, TARS1, ENSG00000249572, DNAJC21, ENSG00000248969, NIPBL,
NIPBL-DT, RICTOR, ENSG00000289196, RIMOC1, AC008875.3, ENSG00000251131, ANXA2R, ANXA2R-AS1, TMEM267, AC114956.3, C5orf34, AC114956.1, PAIP1, EMB, PELO-AS1, SNX18, GZMA, IL6ST, IL6ST-DT, PDE4D, PDE4D-AS1, KIF2A, ENSG00000288643, DIMT1, ERBIN,
MAST4, ENSG00000229666, PIK3R1, ENSG00000248884, CENPH, ENSG00000280187, AK6, RAD17, TAF9, MAP1B, ENSG00000285804, FCHO2, ENSG00000272081, BTF3, ENSG00000272525, HEXB, ENC1, CERT1, POLK, POC5, IQGAP2, F2RL1, ENSG00000289924, ARSB, MTX3,
ZFYVE16, ENSG00000289317, ANKRD34B, AC026726.1, COX7C, RASA1, CCNH, ENSG00000285190, AC123595.1, AC123595.2, LUCAT1, MIR2277, ENSG00000287180, LNPEP, AC009126.1, FER, YTHDC2, FEM1C, TICAM2, ENSG00000249249, COMMD10, ENSG00000271918, TNFAIP8, HSD17B4, SRFBP1,
LMNB1, LMNB1-DT, CCDC192, LINC02863, IRF1, RAD50, TH2LCRR, ZCCHC10, ENSG00000287054, VDAC1, AC008608.2, CDKL3, UBE2B, ENSG00000273345, FAM13B, ENSG00000246323, ENSG00000280987, SNHG4, MZB1, SPATA24, STING1, H3P25, EIF4EBP3, CD14, VTRNA1-1,
ENSG00000292256, TAF7, ENSG00000288095, PCDH12, ARHGAP26, HMHB1, YIPF5, KCTD16, PRELID2, SH3RF2, GRXCR2, PPP2R2B, JAKMIP2, ADRB2, HMGXB3, TIGD6, TCOF1, CD74, ANXA6, LARP1, MIR378H, HAVCR2, MED7, RNF145, UBLCP1,
ENSG00000288764, PTTG1, MIR3142HG, CCNG1, ENSG00000254186, LCP2, LINC01366, FBXW11, ENSG00000288799, UBTD2, ERGIC1, ATP6V0E1, CREBRF, CPEB4, NOP16, HIGD2A, TSPAN17, PHYKPL, ZNF879, RUFY1, HNRNPH1, MAML1, CNOT6, MGAT1, AC008443.9,
TRIM41, MIR4638, RACK1, SNORD95, DUSP22, ENSG00000287265, EXOC2, ENSG00000271727, AL357054.4, WRNIP1, SERPINB1, LINC01011, RIPK1, ENSG00000272277, RPS25P7, SSR1, SLC35B3, ENSG00000285219, GCNT2, MAK, NEDD9, AL022098.1, HIVEP1, ENSG00000145979, ENSG00000289257,
JARID2, JARID2-AS1, DTNBP1, ENSG00000218073, ENSG00000289863, TPMT, KDM1B, DEK, TDP2, ACOT13, RIPOR2, LOC105374981, CMAHP, H4C2, HFE, H4C4, H2BC8, H2AC8, H4C6, H4C8, ENSG00000289447, H4C9, ENSG00000290032, ZNF184, AL021918.5,
LINC01012, ZNF311, HLA-H, ENSG00000230521, PPP1R11, TRIM15, TRIM26, ENSG00000229068, HLA-E, LINC02569, FLOT1, ENSG00000272273, MICB, LTA, ENSG00000289406, LTB, NCR3, PRRC2A, ENSG00000289375, ABHD16A, DDAH2, LSM2, HSPA1A, HSPA1L, HSPA1B,
ENSG00000289829, SNORD48, SNHG32, SKIC2, NELFE, WHR1, DXO, PSMB8-AS1, PSMB8, PSMB9, TAP1, TAPBP, CUTA, LEMD2, DEF6, MAPK13, BNIP5, ETV7, ENSG00000224666, C6orf89, ENSG00000204110, NFYA, OARD1, TREML2, ENSG00000124593,
FRS3, PRICKLE4, BYSL, MED20, ENSG00000288721, CCND3, TBCC, RPL7L1, CNPY3, ENSG00000287825, CLIC5, ENPP4, AL035701.1, CENPQ, MMUT, MCM3, DST, ENSG00000290002, CGAS, EEF1A1, CD109, CD109-AS1, COL12A1, CDC50A, TMEM30A-DT,
RPL35AP18, CEP162, ZNF292, LOC124901355, PNRC1, PNRC1-DT, MAP3K7, MMS22L, MIR2113HG, PNISR, ENSG00000228506, ASCC3, ENSG00000260000, SCML4, OSTM1, AFG1L, SMPD2, PPIL6, FIG4, AK9, SLC60A2, SLC60A2-DT, TRAF3IP2, CEP85L, MAN1A1,
AL078600.1, HDDC2, NCOA7, MTCL3, ENSG00000255330, THEMIS, LAMA2, L3MBTL3, EPB41L2, AKAP7, MED23, ENPP3, VNN3P, MIR3662, BCLAF1, LOC124901408, MAP3K5, IFNGR1, ENSG00000220412, TNFAIP3, ENSG00000237499, HEBP2, ENSG00000215878, CCDC28A, CCDC28A-AS1,
ABRACL, TXLNB, HIVEP2, PHACTR2, STX11, UTRN, ADGB, SASH1, LOC124901426, MTHFD1L, DCPH1, RMND1, ESR1, MTRF1L, ARID1B, TMEM181, SYTL3, LINC02901, LOC124901449, MAP3K4, MAP3K4-AS1, PHF10, IQCE, RADIL, ENSG00000235944,
ENSG00000291099, MIOS, ENSG00000272894, TMEM106B, SNX13, ENSG00000279048, SP4, ENSG00000290069, CDCA7L, STEAP1B-AS1, SNHG26, HYCC1, PALS2, ENSG00000289053, HNRNPA2B1, SKAP2, AC004080.17, TAX1BP1, TAX1BP1-AS1, MTURN, LOC105375216, ZNRF2, KBTBD2, RP9P, MATCAP2,
AOAH, ENSG00000290087, VPS41, MPLKIP, SUGCT, PSMA2, MRPL32, ENSG00000256646, STK17A, COA1, PPIA, H2AZ2, GRB10, AC006478.1, CCT6A, PSPH, ZNF107, BAZ1B, RFC2, GTF2IRD2B, STYXL1, MDH2, ENSG00000289059, TMEM243, CROT,
TP53TG1, ENSG00000273623, ENSG00000276185, CLDN12, ENSG00000273299, VPS50, SDHAF3, ARPC1B, PDAP1, BUD31, ZNF655, ENSG00000272647, ZKSCAN1, TRAPPC14, PPP1R35, PPP1R35-AS1, AGFG2, MOSPD3, GNB2, PLOD3, ZNHIT1, FBXL13, ARMC10, KMT2E, ENSG00000228393,
ENSG00000239569, SYPL1, NAMPT, NAMPT-AS1, AC005050.3, CCDC71L, PIK3CG, CBLL1, CBLL1-AS1, PNPLA8, DNAJB9, THAP5, MDFIC, TES, ENSG00000279086, CAPZA2, ING3, IQUB, NDUFA5, SND1, ENSG00000240790, IMPDH1, METTL2B, TNPO3, TPI1P2,
AHCYL2, ZC3HC1, LINC-PINT, TMEM140, MTPN, ZC3HAV1, LUC7L2, RNU6-797P, MRPS33, TRBV4-1, TRBV12-2, ENSG00000288882, TRBJ2-1, TRBJ2-2, TRBJ2-2P, TRBD2, GSTK1, TPK1, EZH2, ACTR3C, LRRC61, ENSG00000188707, ZNF775, EIF2AP1, GIMAP6,
EIF2AP3, GIMAP2, ENSG00000241134, PRKAG2, DNAJB6, ESYT2, DYNC2I1, DLGAP2, ARHGEF10, MFHAS1, PPP1R3B, FAM167A, NEIL2, CTSB, LONRF1, PCM1, CSGALNACT1, INTS10, BIN3, PEBP4-AS1, TNFRSF10C, CHMP7, ENSG00000289584, ENTPD4, ENSG00000253390,
SLC25A37, MIR6876, TRIM35, PTK2B, CLU, ELP3, EXTL3, LOC107986935, GTF2E2, UBXN8, MAK16, PLPP5, NSD3, AC087623.2, ADAM9, TM2D2, GOLGA7, KAT6A, AP3M2, AC103724.3, IKBKB, IKBKB-DT, CHRNA6, THAP1, ENSG00000286837,
RNF170, HOOK3, MIR4469, SNAI2, ENSG00000288761, RB1CC1, ENSG00000288818, ATP6V1H, TCEA1, NSMAF, ENSG00000255397, YTHDF3, ENSG00000270673, SGK3, ARFGEF1, ARFGEF1-DT, RDH10, RPL7, ELOC, LY96, GDAP1, AC103952.1, MRPS28, ZBTB10, AC012533.1,
LRRCC1, RMDN1, OSGIN2, NBN, PIP4P2, DPY19L4, INTS8, NDUFAF6, STK3, RNF19A, ENSG00000253395, ENSG00000202360, ENSG00000253669, SLC25A32, DCAF13, EIF3E, EMC2, TRPS1, RAD21, RAD21-AS1, MIR3610, DSCC1, DERL1, NDUFB9, TATDN1,
LINC00861, PCAT2, MYC, CYRIB, ENSG00000253720, NDRG1, ENSG00000280326, PTK2, DENND3-AS1, LY6E, ENSG00000247317, ENSG00000291308, ZFP41, ENSG00000264668, MINCR, TOP1MT, AC067930.3, GSDMD, EEF1D, TIGD5, SPATC1, EXOSC4, AC109322.1, ENSG00000290230, MAF1,
FBXL6, SLC52A2, VPS28, TONSL, ZNF517, DOCK8, AL158832.1, AL137071.1, CDC37L1, CDC37L1-DT, AK3, AL353151.2, JAK2, PLGRKT, CD274, RANBP6, UHRF2, KDM4C, ENSG00000215237, ENSG00000291185, PSIP1, SAXO1, RRAGA, C9orf72, RIGI,
TOPORS, TZMP1, ENSG00000288684, DNAJA1, APTX, B4GALT1, B4GALT1-AS1, AQP3, UBE2R2-AS1, NUDT2, KIF24, SIGMAR1, FANCG, CREB3, TLN1, MIR6853, GNE, FRG1HP, RNA5SP283, LINC01410, AL512625.3, AL512625.2, FXN, ENSG00000285130, KLF9,
ENSG00000289159, ABHD17B, C9orf85, NMRK1, OSTF1, GNAQ, TLE1, TLE1-DT, QNG1, NAA35, TUT7, ENSG00000288903, ENSG00000287750, MIR3153, SECISBP2, GADD45G, ENSG00000285907, ENSG00000289123, CENPP, NOL8, IPPK, FAM120AOS, MIR1302-8, TSTD2, NCBP1,
AL359710.1, STX17, ENSG00000255145, ZNF189, MRPL50, RNF20, PGAP4, NIPSNAP3A, CT70, TXN, GNG10, UGCG, ENSG00000259953, PTBP3, FKBP15, PRPF4, CDC26, COL27A1, WHRN, ENSG00000230284, TNFSF8, PSMD5, CUTALP, PHF19, PDCL,
ZBTB26, RABGAP1, ENSG00000286718, OLFML2A, ENSG00000229582, AL356309.2, ZNF79, NIBAN2, STXBP1, SH2D3C, SLC25A25, NAIF1, AL360268.1, BBLN, TRUB2, COQ4, SLC27A4, URM1, LOC124900275, PTGES, AL358781.1, MED27, GTF3C5, LOC105376306, GBGT1,
ENSG00000285245, RNU6ATAC, SEC16A, EGFL7, ENSG00000279073, NPDC1, UAP1L1, NRARP, GTPBP6, IL3RA, P2RY8, CD99, HCCS, HCCS-DT, LOC105373133, AC079171.1, CA5B, SYAP1, SCML1, SH3KBP1, RPS6KA3, EIF2S3, PDK3, POLA1, SRPX,
ENSG00000238123, ENSG00000288856, USP9X, NDUFB11, RBM10, CDK16, ARAF, ENSG00000289890, TIMP1, UXT, UXT-AS1, FTSJ1, RBM3, AC115618.1, WAS, PIM2, TFE3, PRAF2, WDR45, AC232271.1, KANTR, SMC1A, RIBC1, HUWE1, PHF8,
VCF2, RRAGB, ENSG00000227486, SPIN2B, AL022157.1, FAAH2, LAS1L, AL034397.2, EDA2R, PJA1, IL2RG, ENSG00000285171, TAF1, PGK1, GLA, HNRNPH2, BEX4, TMSB15B, ENSG00000231728, ENSG00000288597, NXT2, CUL4B, THOC2, SASH3, AIFM1,
AL139234.1, RAP2C, RAP2C-AS1, HPRT1, MAP7D3, HTATSF1, LINC00892, ENSG00000291054, ATP11C, MAGEC2, PNMA5, TREX2, HAUS7, ARHGAP4, MIR3202-1, MIR3202-2, MECP2, G6PD, IKBKG, FUNDC2, ENSG00000114374, ENSG00000286009, KDM5D, KDM5D-DT
